POLR3K (Homo sapiens): relations recorded in curated interaction databases

POLR3K interacts with ATF2 (BIND) [PMID 15546613]; ATP5MG (BioGRID) [PMID 24981860]; BTF3L4 (BioGRID) [PMID 33961781]; C12orf43 (BioGRID) [PMID 33961781]; CENPP (IntAct/BioGRID) [PMID 32296183]; CHMP1A (BioGRID) [PMID 33961781]; CKAP5 (BioGRID) [PMID 33961781]; CRCP (IntAct/BioGRID) [PMID 24981860, 26344197, 33558764, 33558766, 33961781]; CSNK2A1 (BioGRID) [PMID 35271311]; CSNK2A2 (BioGRID) [PMID 35271311]; DHX33 (BioGRID) [PMID 33961781]; DNAAF10 (BioGRID) [PMID 24981860]; DNM2 (BioGRID) [PMID 33961781]; E2F1 (BIND) [PMID 12808131]; E2F4 (BIND) [PMID 11799067, 15525513, 15782160]; ESR1 (BIND) [PMID 15345050]; FLCN (BioGRID) [PMID 33961781]; FLOT1 (BioGRID) [PMID 33961781]; FYN (BioGRID) [PMID 33961781]; GPN1 (BioGRID) [PMID 33961781]; GPN3 (IntAct/BioGRID) [PMID 26186194, 28514442, 33961781]; H3-4 (BIND) [PMID 16025112]; HCFC2 (BioGRID) [PMID 33961781]; HIGD1A (BioGRID) [PMID 24981860]; JUN (BIND) [PMID 15546613].
POLR3K interacts with MANF (BioGRID) [PMID 33961781]; MAX (BIND) [PMID 12808131]; MYC (BIND) [PMID 12808131]; MYZAP (BioGRID) [PMID 24981860]; PBK (BioGRID) [PMID 33961781]; PDCD10 (BioGRID) [PMID 33961781]; PDRG1 (BioGRID) [PMID 24981860, 33961781]; PFDN2 (BioGRID) [PMID 24981860]; PFDN6 (BioGRID) [PMID 24981860]; PIH1D1 (IntAct/BioGRID) [PMID 24981860, 26186194, 28514442, 33961781]; PLCB3 (BioGRID) [PMID 33961781]; POLR1A (BioGRID) [PMID 24981860]; POLR1B (BioGRID) [PMID 24981860]; POLR1C (IntAct/BioGRID) [PMID 24981860, 26344197, 28514442, 33558764, 33558766, 33961781 and 1 more]; POLR1D (IntAct/BioGRID) [PMID 24981860, 33558764, 33558766, 33961781, 35271311]; POLR1E (BioGRID) [PMID 24981860]; POLR1G (BioGRID) [PMID 24981860]; POLR1H (BioGRID) [PMID 24981860]; POLR2A (BIND) [PMID 15899964]; POLR2D (BioGRID) [PMID 24981860]; POLR2E (IntAct/BioGRID) [PMID 24981860, 26344197, 28514442, 33558764, 33558766, 33961781 and 1 more]; POLR2F (IntAct/BioGRID) [PMID 24981860, 26344197, 26496610, 33558764, 33558766, 33961781 and 1 more]; POLR2G (BioGRID) [PMID 24981860]; POLR2H (IntAct/BioGRID) [PMID 24981860, 33558764, 33558766, 33961781, 35271311]; POLR2I (BioGRID) [PMID 24981860].
POLR3K interacts with POLR2J (BioGRID) [PMID 24981860]; POLR2K (IntAct/BioGRID) [PMID 24981860, 33558764, 33558766, 35271311]; POLR2L (IntAct/BioGRID) [PMID 24981860, 33558764, 33558766, 33961781]; POLR2M (BioGRID) [PMID 24981860]; POLR3A (IntAct/BioGRID) [PMID 24981860, 26344197, 33558764, 33558766, 33961781, 35271311]; POLR3B (IntAct/BioGRID) [PMID 24981860, 26344197, 33558764, 33558766, 33674783, 33961781 and 1 more]; POLR3C (IntAct/BioGRID) [PMID 26344197, 33558764, 33558766, 33961781]; POLR3D (IntAct/BioGRID) [PMID 12391170, 24981860, 26186194, 26344197, 28514442, 33558764 and 2 more]; POLR3E (IntAct/BioGRID) [PMID 24981860, 26496610, 28514442, 33558764, 33558766, 33961781 and 1 more]; POLR3F (IntAct/BioGRID) [PMID 26344197, 33558764, 33558766, 33961781, 35271311]; POLR3G (IntAct/BioGRID) [PMID 33558764, 33558766, 33961781]; POLR3GL (IntAct/BioGRID) [PMID 28514442, 33961781]; POLR3H (IntAct/BioGRID) [PMID 24981860, 33558764, 33558766, 33961781]; PRKAA1 (BioGRID) [PMID 33961781]; PRKAB1 (BioGRID) [PMID 33961781]; PRKAB2 (BioGRID) [PMID 33961781]; PRKAG1 (BioGRID) [PMID 33961781]; PUS7 (BioGRID) [PMID 33961781]; QRSL1 (BioGRID) [PMID 33961781]; RABL6 (BioGRID) [PMID 33961781]; RBL2 (BIND) [PMID 15525513]; RFPL4B (IntAct/BioGRID) [PMID 26186194, 28514442, 33961781]; RIN3 (BioGRID) [PMID 32552912]; RPAP3 (BioGRID) [PMID 24981860, 33961781]; RPRD1A (BioGRID) [PMID 24981860].
POLR3K interacts with RPRD2 (BioGRID) [PMID 24981860]; RYBP (IntAct/BioGRID) [PMID 34316702]; SDCBP (IntAct/BioGRID) [PMID 32296183]; SMC2 (BioGRID) [PMID 33961781]; SP1 (BIND) [PMID 3040262]; STK25 (BioGRID) [PMID 33961781]; TAF1 (BIND) [PMID 12808131, 15899964, 15988478]; TFAP2A (BIND) [PMID 3040262]; TOMM34 (BioGRID) [PMID 33961781]; TRIM69 (IntAct/BioGRID) [PMID 32296183]; TRMT1L (BioGRID) [PMID 33961781]; TUBGCP4 (IntAct/BioGRID) [PMID 24981860]; UQCC1 (BioGRID) [PMID 33961781]; URI1 (BioGRID) [PMID 24981860, 33961781]; UXT (BioGRID) [PMID 24981860, 33961781]; YBX1 (BIND) [PMID 15750632]; ZEB1 (BIND) [PMID 15674322]; ZRANB1 (BioGRID) [PMID 35944360].
POLR3K is affected by magnesium(2+) (IntAct) [PMID 14681455, 33558764, 35133940]; zinc(2+) (IntAct) [PMID 14681455, 33558764, 35133940].
POLR3K is in a complex with CRCP (IntAct) [PMID 14681455, 33558764, 35133940]; POLR1C (IntAct) [PMID 14681455, 33558764, 35133940]; POLR1D (IntAct) [PMID 14681455, 33558764, 35133940]; POLR2E (IntAct) [PMID 14681455, 33558764, 35133940]; POLR2F (IntAct) [PMID 14681455, 33558764, 35133940]; POLR2H (IntAct) [PMID 14681455, 33558764, 35133940]; POLR2K (IntAct) [PMID 14681455, 33558764, 35133940]; POLR2L (IntAct) [PMID 14681455, 33558764, 35133940]; POLR3A (IntAct) [PMID 14681455, 33558764, 35133940]; POLR3B (IntAct) [PMID 14681455, 33558764, 35133940]; POLR3C (IntAct) [PMID 14681455, 33558764, 35133940]; POLR3D (IntAct) [PMID 14681455, 33558764, 35133940]; POLR3E (IntAct) [PMID 14681455, 33558764, 35133940]; POLR3F (IntAct) [PMID 14681455, 33558764, 35133940]; POLR3G (IntAct) [PMID 14681455, 33558764, 35133940]; POLR3GL (IntAct) [PMID 14681455, 33558764, 35133940]; POLR3H (IntAct) [PMID 14681455, 33558764, 35133940].